# TSSK1B (testis specific serine kinase 1B)

Organism: Homo sapiens
Source: KEA3, GTEx.coexp library
Content: genes co-expressed with the kinase across GTEx samples

Co-expressed genes (300):
DNAJC5B, CCDC116, TULP2, LINC01095, SLIT2-IT1, ACTL9, SPATA31D1, LINC01744, SPMIP5, DNAJB8, C10orf62, C1orf185, SLCO6A1, CCDC27, CCDC89, GARIN1B, ASB17, CRPPA-AS1, LARGE-AS1, SPATA31G1, RNF151, FREY1, SPATA16, DEUP1, ERVW-1,
SSMEM1, PIH1D2, SUN3, FAM217A, CCIN, ACRV1, GTSF1L, PRSS37, FTMT, CIBAR1P2, LINC00616, LINC03156, CASC16, ZC3H11D, SPEM1, SPACA3, SPATA31D3, CATSPERT, DAB1-AS1, TTC23L, PGK2, LINC01304, FBXO24, MLF1, LINC02369,
TTC29, LINC01350, CATSPERZ, ROPN1L, GARIN3, SPATA3-AS1, LYZL4, LRRC18, SOX30, LINC01471, RGS22, TBC1D21, RGPD4-DT, CFAP97D1, C10orf120, CDIPTOSP, SAXO1, SPACA7, CATSPER4, BANF2, LEMD1, TSACC, PRSS55, GOLGA2P9, INSL6,
SPATA31C1, UBL4B, SMAD1-AS2, SPACA1, SLIT1-AS1, CABYR, H1-7, PFN4, TCP11, C9orf153, PACRG-AS2, SPZ1, TEX26, STPG3, CCDC185, SPATA12, NT5C1B, SPATA31F1, BOD1L2, TEX46, GTSF1, GRM7-AS3, TMCO5A, CPA5, CSMD2-AS1,
ACTRT3, CRISP2, AKAP3, TBC1D28, MARCHF10, NUTM1, SMCP, TXNDC2, LYZL2, IQCF3, FSCB, LRRC27, PDHA2, GSG1, SPATA24, TEX53, GK2, PHACTR2-AS1, BTG4, ADAM29, EFCAB6, DNAJB3P, ACTRT2, SPATS1, MISFA,
PIPSL, C11orf65, TMEM239, C16orf90, LINC02492, SPATA42, FAM221B, LINC01791, KLHL10, TMCO2, TSGA13, CALR3, DYNLRB2, TSKS, CHCT1, C16orf82, CCDC83, ABHD1, ADAM32, MARCHF11, IQCF2, IGSF11-AS1, DDI1, TSPAN16, C12orf42,
CCDC196, CT62, EQTN, FSCN3, TBATA, MAEL, RPL10L, TRIM36, SPATA17, LINC02874, IQCF1, PLCZ1, SCP2D1, PRKACG, CIMIP4, SPATA31C2, MS4A6E, CST13P, TEX36, OR2H1, ACTL7B, CNBD2, PP2D1, LINC00635, SMG7-AS1,
SRRM5, SMIM2, RNF133, NUPR2, RNASE11, PRSS54, IRGC, ZPBP, TEX35, TEKT5, ZBTB20-AS1, RNF148, ODF2, IZUMO2, HMGB4, GARIN2, LINC01491, C20orf141, PDCL2, SPATA46, TPPP2, TEX38, LINC01539, C4orf17, DRICH1,
CAPZA3, ADAD1, SEPTIN12, ERICH2, GAPDHS, CMTM2, SPATA19, SPMAP2, LINC00347, PRC1-AS1, LINC02901, PPP1R2B, KIF2B, MBD3L1, ROPN1B, ADIG, C4orf51, CCDC87, BPIFA3, PRR30, FAM186B, TRIML1, LINC00658, RGSL1, CCT8L2,
TTLL10, TMEM270, GARIN5A, MIR663AHG, CCDC54, SUN5, PABPC3, CBY2, SPMIP2, ACTL7A, DSCR8, SMKR1, LINC00851, UBE2U, TEKT3, TSBP1, ODF1, DIAPH3-AS1, TEX51, LINC00917, LYZL1, CAGE1, TMEM210, PWRN2, SPATA32,
CCDC70, SPA17, LINC01760, DSCR9, LINC01500, SPACA4, LINC02612, GOT1L1, SPMIP3, CFAP184, ERICH6, LINC02583, ROPN1, LRRC74A, ACSBG2, DNAJB7, TEX55, CIMIP7, SPATA4, ZFAND4, TXNDC8, PRRX2-AS1, FNDC11, FANCD2OS, TNP1,
TCP10L, TPD52L3, LINC00301, OAZ3, C5orf52, CIMIP2A, CCDC182, LINC00927, RFPL3S, IL13, TIMD4, SPATA33, LINC00690, CCER1, GALNTL5, LINC01553, ZNRF4, LINC01676, UBQLN3, PROCA1, FNDC8, FIMP1, MACROD2-AS1, MS4A5, LINC01191
